Relations of Homo sapiens AGTR2 in MSigDB transcription factor motif sets, through Pathway Commons

AGTR2 has its expression controlled by FOXO4; GFI1; HNF1A; POU3F2.